genetic disease (part 1 of 2)
Homo sapiens, Harmonizome dataset DISEASES Text-mining Gene-Disease Association Evidence Scores

A disease that has_material_basis_in genetic variations in the human genome. (Human Disease Ontology, DOID_630)

Set type: disease
Association: gene-disease associations from automated text-mining of biomedical literature
Measurement: association by text-mining

Genes (5824):
CFTR, NF1, FMR1, PKD1, MSH2, MLH1, KCNQ1, MEN1, ATM, NF2, WRN, PKD1P6, XPA, HBG2, HBB, TSC2, MSH6, KCNH2, PKD2, RYR1, RET, HBA1, HNF1A, SCN5A, HBA2,
XPC, ERCC2, KCNE1, UBE3A, PMS2, HBE1, ABCC6, COL4A5, HBD, PAPPA, TP53, AFP, SNRPN, TSC1, GNRH1, ERCC5, GCK, PRKAR1A, SRY, PKHD1, PTPN11, LMNA, MYO7A, ACVRL1, TBX1,
FTL, SCN2A, KCNE2, FTH1, POLH, IGF1, NIPBL, TYR, WAS, MRE11, INS, WFS1, DYRK1A, COL4A3, PTEN, OCA2, SHOX, HNF1B, STS, APC, DDB1, FOXL2, ATRX, HNF4A, TCOF1,
OCRL, F8, FBN1, DNASE1, HRAS, ALPL, NR0B1, BRCA1, USH2A, ELANE, DNAH8, COL4A4, MTOR, ERCC4, FLNC, NBN, PTCH1, PRKCSH, KISS1R, ALPP, GNRHR, KCNJ2, HPS1, ALPG, TGM1,
PTER, TAFAZZIN, NDN, RAD50, WT1, SH3BP2, USH1C, CDKN1C, GNAS, GHR, LYST, ANOS1, CNGA3, BBS4, EYA1, MUTYH, SPINK5, KRT6A, BBS1, BLM, LMX1B, CNGB3, TF, CDH23, PCDH15,
DDB2, PMS1, BRCA2, HFE, RCAN1, PAX3, FXR2, GABRB3, IGF2, FLG, SMC1A, GTF2I, RASA1, ZMPSTE24, GTF2H4, CYP21A2, POMC, PROKR2, DSCAM, BBS2, CACNA1S, MYBPC3, SMC3, TYRP1, ENG,
ERCC1, TGFBR2, COL2A1, KRT6B, PITX2, RPS6KA3, CREBBP, NR5A1, EVC, APPL1, GTF2IRD1, ATP7B, RECQL4, ERCC3, SOS1, CD79A, CLCA1, RDX, MEFV, RHEB, EDARADD, F12, FANCA, CALCA, SLC45A2,
SOX10, HBS1L, BCL11A, IGFBP3, COL4A6, GTF2H5, SLC16A2, KRAS, ATP7A, H2AX, GRM5, PTH, CLCA4, DNAH5, MYH6, INSR, AHSP, F3, SPTA1, TMC6, MSN, NRAS, SMN2, CLCA2, SOD2,
ALB, AFF2, TPM1, AIRE, PRKDC, HAMP, SEC63, ARL6, MITF, SLC26A3, RAD23B, EFNB1, MC2R, KRT86, LIG3, LETM1, G6PD, AKT1, CXCL8, TFRC, TAC3, SHOC2, HBZ, BBS7, MSH3,
CHD7, AGXT, TMC8, KISS1, F2, SMN1, MYH7, F9, IKBKG, NFIX, PROK2, EVC2, MKKS, FGFR1, RYR2, PKD2L1, CLRN1, TGFB1, HPS3, RAB27A, GRB10, ELN, FERMT3, KRT17, CYLD,
BBS10, PRSS1, MECP2, NFIC, BBS5, TGFBR1, CHEK1, CDC42, DNAI1, AAAS, HPS4, ABCA12, EDA, COL11A1, ANK2, SPRED1, CP, FXR1, EPB41, MYBPC2, ADGRV1, AP3B1, SST, USH1G, TACR3,
ACAT1, SHH, ATR, CD34, SIM2, GNAT2, CALM3, CALM2, FN1, WHRN, EZR, GLB1, COL11A2, ITGB2, GABRA5, BBS12, REEP5, CALM1, TRPV6, LIG1, SLC26A4, PDX1, RAD51, SDHB, COL11A2P1,
KRT16, MTHFR, CDKN2A, NHERF1, RECQL, ERCC6, SMAD4, NOD2, PCNA, FANCD2, ZFY, CD4, CBS, CAT, TTC8, LEP, FGA, SPTB, VPS26C, SDHD, PAH, EP300, TNNT2, MKRN3, KLF1,
OFD1, MMAA, F5, GAST, AR, FEN1, NPAP1, FOXC1, FOXP2, MUC5B, ALOX12B, ETS2, AGL, XRCC1, NSD2, TNF, CTCF, EDNRB, PTGS2, PORCN, HMBS, SBDS, GHRH, UROS, GHRL,
IFT88, UBE2S, EXT2, MGAM, DMD, SOX9, FGFR2, SERPINA1, EDN3, LIG4, SPN, GALT, TTR, FGG, CEP290, EXT1, FGB, GNPAT, PKLR, AGO2, FGF8, LDLR, WDR20, ABCC8, CSH2,
MLH3, MPO, P2RY2, PRKN, PLCB3, SLC26A6, FBN2, GALNS, AGPAT2, APP, FGD1, F10, CANX, DNAH9, BMPR1A, PRL, PKD1L3, CDC73, AIP, GPX1, PEX7, STK11, TSPY3, TSPY10, BGLAP,
DNAH11, GJB2, H3-3B, H3-3A, DHCR7, HLA-C, ARSH, CACNA1C, DYNC1I2, UMOD, ADCY2, CRP, RECQL5, MYH9, AMELX, F7, INPP5A, TRH, ALDH3A2, KCNG1, CASQ2, PFKL, NEUROD1, UBE2K, UBR1,
JAG1, CUL4A, TRPS1, MNX1, AMELY, CTSG, H3-7, CTNS, GPX5, ADAMTS10, PKM, GPX4, MKS1, EXO1, NPHP1, SRC, MYL12A, CELA1, MTRR, ALOXE3, VWF, BLOC1S6, GCG, GTF2IRD2, SAMHD1,
NOTCH1, FANCC, ERCC8, PIK3C2A, APOE, SLC3A1, HPS5, NIPAL4, RAD21, TSPY1, HJV, GAA, KCNJ11, CELA3B, ABCG5, ALMS1, BPI, SMARCA4, PAX6, CASR, SLC52A3, AMH, PDLIM1, KCNE3, SDHC,
PYGM, DNMT3B, IL1B, NGF, MYB, GDF2, CETN2, SERPING1, ABCG8, PPY, RAB38, TFR2, CREB1, AKAP9, NEK8, RPS4X, REN, CASQ1, NEK1, F11, CCDC28B, CDH1, NSMF, PCNT, POLM,
ANK1, MUC2, TTC3, CTNNB1, SULT2B1, CA2, GLA, ITSN1, SMO, FKBP1A, CFP, NSD1, NPRL3, OGG1, LYZ, RPA2, HBQ1, DOP1B, KCNN4, GGT1, COLQ, GBA1, SMARCA2, PKDREJ, ECM1,
GCDH, GGCX, MYO5A, HBG1, APTX, SYNJ1, MDM2, NELFA, APRT, PEPD, CYFIP1, SPINK1, PGBD3, RPS6KB1, ANO1, FGFR3, ADO, DNAI2, ITGA2B, SCNN1G, SH3BGR, PLEK, SCN4A, MAST4, CTSC,
SHBG, SNTA1, HP, HGD, CCND1, EGFR, CDKN1B, CCDC39, INVS, PAX2, FLCN, HPR, MCFD2, BMPR2, FLNA, IFT80, DHH, NIPA2, P2RY8, ACE, ENPP1, RNASEH2A, SIX1, BAX, GBE1,
OTC, SLC46A1, SLC24A5, ASS1, PNLIP, POLR3A, KCNJ6, LMAN1, ADAMTSL2, CSN1S1, TNS1, RUNX1, LORICRIN, POR, DECR1, ESCO2, HPS6, BSCL2, DMRT1, IDUA, PARP1, GJB6, CDKN1A, KIF3A, APOB,
SUMF2, SLPI, GATA1, SUOX, FAH, PDE6C, DAXX, CHEK2, SLC39A4, JUN, RAC1, TOP3A, BRIP1, SCNN1B, PRKD3, GSTA1, ALDH7A1, KRT81, AVPR2, SGCE, SLC19A2, GSN, GSC2, ST14, ITGAL,
PROS1, KNG1, ZBTB21, WDR19, PTPN3, MED12, ZHX2, ACTB, RUNX2, SH3BGRL, KCNA5, ACTG1, WNK4, PMP22, GGT2P, CNTLN, RAD52, MUC3A, CISD2, PPOX, RAC3, NEK9, HPRT1, MCM8, LMNB1,
PTCH2, MTR, TMEM67, PHLDA2, CRELD1, ATP6AP1, PGK1, NFIB, SLC26A9, S100B, SLC7A9, QDPR, RPA1, GRB2, TOP1, NAIP, FOS, NPHS1, NAP1L4, GOPC, ESCO1, GSTA3, FXN, NFIA, GSTA2,
ACVR1, GSTA4, STAR, JUND, GSK3B, OBSL1, DMPK, ADA, ITGAM, RSPH4A, PKD1L2, PGP, PIGP, NFAT5, UGT1A1, ARL13B, BBS9, IHH, HDAC8, PDZD7, HLA-A, TRIM32, KRIT1, IDS, BACE1,
NID1, VCP, NPHP3, HMGN1, TYMP, LTF, INPP5E, PDGFRA, FPR1, ADSL, COMT, PRODH, TMEM50B, XRCC3, BRWD1, CASP3, RHD, NTRK1, RAD18, PDE11A, TLE5, SMAD3, VIP, RPS4Y1, AHI1,
RCAN2, IL6, TREX1, DSG4, EVI2A, PIGA, BDNF, SERPINC1, HERC2, DYRK4, PGLS, EIF2AK3, FECH, MAP1B, ODAD1, KCNQ3, MAP2K2, VDR, SMPD1, ABCA4, DBN1, RPGR, NOTCH2, OMG, WNK1,
CLTRN, NOTCH2NLA, WIPF1, RB1, RSPH9, SYP, RAD23A, TMPRSS6, KRT1, DNAAF11, SH2D1A, MSX1, TRIM37, RMI1, SLC22A5, DSCR4, NME4, ACHE, GUSB, NME3, ICAM1, FSHR, XAB2, INPP5B, TBX5,
GSR, FKTN, SEC23B, GAPDH, MECOM, PCBD1, DNM2, UNG, HDAC9, GET1, KCNQ2, GOT2, ATP10A, RHCE, NIPA1, FGF23, GJA1, FH, XRCC6, SCN8A, CLDN16, TNNI3, MAP2K1, EDAR, SLC5A3,
TJP1, MMUT, ETFDH, HSPA8, FLNB, COL1A2, CYP4F22, ENO2, PKD1L1, STX11, CDK7, SLC35C1, AHSA1, MLANA, CHAT, AXIN2, SP1, HIRA, MUC4, LCT, MB, SRSF1, TLR5, UVSSA, BAZ1B,
GFAP, GAD2, KLK5, POLR1D, RAC2, UFD1, GLI1, WDR4, PMM2, FGD3, LAX1, SALL1, TFDP3, ADH5, CBR1, BLOC1S3, IFT140, VSX1, SETX, NDP, AQP2, NPC1, UNC13D, RAB8A, CAMP,
MC1R, FOXM1, KLF10, CST3, IGFBP1, UGT1A6, GCKR, RPTOR, SLC9A3, H4C3, H4C2, H4C1, H4C6, H4C5, H4C4, H4C12, H4C11, H4C9, H4C8, H4C15, H4C14, RSPO4, TTPA, H4C13, H4C16,
GDNF, SGK1, RAP1GAP, MCPH1, COL3A1, ITGB1BP1, GLI3, GART, MUS81, IGBP1, MLPH, CRLF2, BCS1L, DNAAF1, ITGA2, TMEM127, BACE2, TLR4, RCAN3, CAV3, EXOC5, MVK, MAPT, SMARCB1, GADD45A,
KITLG, SLC2A2, ARSA, EVI2B, LAMP1, ABCC1, POLR2I, RPS6KA1, LIMK1, NME8, DARS2, GH1, TMEM216, TH, FGF1, ACAT2, CD36, AK1, SUPT3H, MAU2, KRT9, ATP6V0A2, MMP9, HSPA4, NAGLU,
PFKM, ALPI, SUMF1, AVP, TLR2, KCNJ1, KIT, ADAM12, NEDD4L, OPN1LW, PRF1, MDC1, TTC7A, ATP12A, ATP4A, GALNT17, SCARB2, NSUN5P2, WRNIP1, FOXJ1, FANCM, GRM1, S100A8, ANTXR2, ALG10B,
NEU1, DNMT3L, CHGA, ELP1, KLLN, DLK1, TP63, COL6A1, PTPN12, USP29, KRT10, LPL, GK, EIF4EBP1, DSG1, LYPD1, MOCS1, EMD, ADAMTS17, ASPA, VPS33A, REV1, BLOC1S5, GRIA1, SPEF2,
MTTP, PKNOX1, ACP3, DNA2, SLC40A1, IGHA2, GJB4, MCOLN1, CD63, OPHN1, SMAD2, YARS1, CUL7, SCN4B, DSP, POLR3B, ESR1, WDR35, SMARCA1, PCCB, NCAM1, IGF1R, PSMG1, SLC25A13, FANCE,
BBOX1, NDUFV3, GRHPR, EPO, CYGB, TTC21B, SLC4A1, PTPRD, H2AC11, PROP1, CEP152, GOT1, SNAPIN, NFATC1, SNURF, CAV1, BEST1, INHA, IMMT, STIM1, XG, ERBB2, SIM1, SRD5A2, DYNC2H1,
DICER1, DEFB1, CD40LG, XRCC4, NPHS2, CABIN1, CLCN5, EFHC2, ACAA1, PLG, DNAJC19, VAV1, NME2, DLG3, TSSC4, NPHP4, DHFR, ACAA2, HSP90AA1, PANK2, JAK2, PGF, IVL, DNAAF2, ZKSCAN7,
SLC6A8, RSPH1, GALK1, ALAS2, GAN, HS6ST1, LATS1, KLKB1, TRIM29, H2AC14, H2AC7, GNE, CEL, FANCF, CCK, CDC25A, DCT, INSC, H2AZ2, VCAM1, H2AB2, KCNQ5, DYRK3, DRC2, MACROH2A2,
CD19, H2AB1, ANXA5, H2AJ, NES, H2AC12, ZBTB24, SMARCAL1, SUPT4H1, SCNN1A, GSTP1, PRSS3, H2AC17, HTT, SUN1, CC2D2A, SIRT1, IRF6, MALT1, TG, NPAT, PCDH11Y, PPARG, SLC9A6, RMI2,
H2AC8, H2AC4, CSF2, KCNE5, ASIC1, SLC1A7, LRP5, VHL, ARHGAP1, RFC2, ARVCF, SKP1, CEP164, PLN, MIPEP, PKD2L2, KRT13, LRRC37B, PRSS8, ARSB, RASGRP2, TMEM185A, FHL2, GDF15, RIPK4,
SNRNP27, OPN1MW2, MYL2, FERMT1, IL2, MAPK14, EFTUD2, GCH1, CCDC40, CUBN, GSTM1, ACTA2, SCARB1, IGF2R, ANKS4B, SDHAF2, CD44, PPP2R5B, GDF6, GALC, SOX2, SNAI2, KCNA4, RIPPLY3, FAM187B,
CCN6, KRT83, PYY, CSH1, GALNT3, NFKBIA, GNA15, NHEJ1, VEGFA, PLAGL1, MPZ, IFT54, SRCAP, VCX3B, DYRK2, HSD17B1P1, MACROH2A1, RHO, SPRY1, IFRD1, CSTB, WASH7P, KIF21A, CTNND2, USP7,
FANCL, SFTPD, COL6A2, NDUFB11, POLL, TYROBP, COL1A1, WASHC1, LCN2, ALDH5A1, CYP51A1, WASH6P, TRPM6, TCL1A, FYN, NOS3, FOXP3, KCNC1, MCF2, FGF10, POLI, L1CAM, PCDH11X, HSD17B4, CLCN2,
LOX, DCX, PRPS1, ACVR2A, TXN, DSPP, BCOR, PCSK9, NHS, BTK, NHERF2, PAX9, FURIN, NCOA2, ATL1, SFTPB, HHAT, GLRA1, SLC12A7, CARD17P, SLC34A2, ASCL2, MGP, SCN3A, CALB1,
NME1, MAGED1, SLC26A2, AXIN1, GNA11, LZTFL1, BMP4, COL9A1, TRPV4, CACNA1A, CR1, SLC1A5, CMC4, KCNT2, GC, OPN1MW, COL4A1, VCX3A, CLPS, ABHD5, MAP2, KLK7, KCNA1, MRPS7, BMP15,
GBA2, CRLF1, TYRO3, TNKS, DNAH14, DNAH12, SLC12A6, KCND3, COA8, LRRFIP2, PSEN1, HNRNPA1, ESD, ZXDB, LEPR, LAMP2, TBX3, ETS1, KCNJ12, SELENON, FSHB, FANCG, CYP27B1, ASIC2, CLCF1,
DNAAF5, IRS1, ZFP57, PDE8B, ANK3, MSX2, SHOX2, KRT2, GLI2, PAX4, NR3C1, SACS, PGD, GUCY2C, MBD4, SLC29A3, TCIRG1, ROBO3, GLIS2, NEIL1, CDK4, MMP12, CLEC11A, FOXG1, PCCA,
NOD1, SLC12A3, PLA2G2A, LMNB2, TPO, TREH, AGT, DAG1, HDAC2, DHCR24, PSG9, ZFX, ODAD2, PGM3, MAPK8, THRB, SDHA, GSTT4, HNRNPA3, IFT27, GSTT1, NEUROG3, CYP27A1, SIX5, TNFRSF11B,
ABO, SLC2A1, GPN1, IGHMBP2, YIPF2, CASP5, MYH8, KAT2B, APOA1, MSH5, DNMT1, HYDIN, TRPC6, GATA2, PRTN3, SULT2A1, B2M, NUDT1, STAT3, COX5A, MMP7, S100A9, PKP1, UBA2, FABP7,
KIFBP, HK1, ITGB3, KLF11, POMGNT1, OR51V1, OR52A5, OR51A1P, B3GAT1, AMMECR1, ACKR1, BMP2, LHCGR, PXN, GABPA, TDP1, ROGDI, CD5, SUMO3, NGFR, KCNJ5, PABPN1, KMT2B, NPC2, B3GLCT,
SOX3, SUDS3, CYS1, RFLNA, TAF6, ISLR2, GTF2E2, G6PC1, AGPS, JUP, CACNG1, AMPD1, SERPINE2, HLCS, CYP19A1, EYA3, MCCC1, RFX1, BCKDHB, THPO, ODC1, OLIG2, PLA2G1B, SELE, HOGA1,
MPLKIP, ABCA1, C1QBP, PRKX, ARPP21, KCND2, MPIG6B, PATJ, SMUG1, TIMP1, ABCB1, EMG1, GPC3, CD2AP, RICTOR, SUMO2, RBMY1J, RBMY1F, POM121L7P, MUC7, SAMSN1, DNTT, CYP1B1, CALR3, PAFAH1B1,
FGF2, ANKS6, GNPTG, CTSS, CTRC, CAPN10, GPHN, TASL, MMP2, LBR, BANF1, NCF4, YWHAG, CLCN3, IGFBP2, SLC25A15, ADAMTSL4, DYRK1B, OSCAR, MGAT2, NTHL1, HPSE2, RPS6, NEXN, TMEM231,
EIF2B2, NT5E, GPI, PLCB2, PLCG1, GPER1, PMEL, CYP17A1, CASP8, SYK, SCN1B, APOC2, CALB2, ZNF81, TNFRSF1A, MAP3K1, RNASE3, MPL, OAT, DSC3, NSUN5, PRNP, MYLK, EEF1A1, HADHA,
TGFBI, NOG, NPR1, TPM3, EIF2AK1, FRAS1, PPT1, DGCR6L, POLG, PLP1, TBCE, BCHE, KCTD1, DMRT3, GORAB, TRIM50, DYM, RCC1L, DNAJC30, CFAP410, SRP19, REG3A, TPSG1, ANPEP, CXCL1,
WNT10A, CDKN2C, TPI1, ZXDA, TRAF6, GJB3, LRP2, SPTBN1, UBB, ADRB2, CYP11B2, UMODL1, SLC25A20, AOX1, IL1RAPL1, GATA4, NRF1, ZNF24, ARC, NPS, CAPRIN2, TPH1, ERBB3, PAK1, KAT5,
STAT5B, DTNA, CD151, MC4R, GBX2, PYCR1, CTSB, RELN, DAZ1, CDC25C, PEG3, SLC25A1, INTS5, KRT18, MYD88, FMO3, GABRG3, CCL4, NXF1, CCL2, SLC9A7, FANCI, EPGN, EPM2A, SERPINB1,
GRIA4, MAP4, CKAP5, GAS2L3, DONSON, LINC01547, SVOPL, SMIM11, FAM50B, MRPL39, KRT14, SF1, SLX9, NPTX2, TBC1D3, ENTREP1, MTRES1, IARS1, TRIM74, CFHR5, NSDHL, RBM4B, C6, NEURL4, TBC1D3F,
IL10, SLC26A5, PNPO, ANKH, PHF6, CXCR2, PJA1, EFEMP1, MX1, TMOD2, CLEC2A, KEL, CDA, CHST6, PHGDH, NR1H4, ANO6, GSS, WIPF2, GRIK1, MANBA, CD68, SAA1, DSCR8, CLCNKB,
ATP11A, ERG, STMN2, ISL1, KCNJ10, MLC1, SLC35D3, CDKL5, NRXN1, TNC, EDA2R, HAX1, SEC23A, SLC2A10, PIK3CA, UBIAD1, DCC, CBLIF, GALE, MSMO1, HSD3B1, VPS13A, DDX19B, OR51B5, DYNC1H1,
SUZ12, PKN1, STN1, SRI, KCNJ4, STXBP2, CTSK, LCK, C3, TOPBP1, SPG7, CTCFL, ZNF214, SLC4A4, KCNF1, CCDC8, FMR1-AS1, ARSL, CYP11B1, SMAD5, MUC1, IL1A, ABCA3, HESX1, CTRL,
JAK3, FHL1, LETM2, CDKN2B, TAF1B, RAD54B, ABCC2, PUDP, JMY, SPHAR, FZD9, CD33, LAP3, MYBPC1, ETFB, SLC26A11, NSMCE3, DLX3, BTD, DNM1, TBC1D7, CTSD, CDK2, ZFPM1, CDK1,
MARCKS, KCNJ15, COL5A1, NR0B2, PRKAR2B, SLC11A2, ZNF274, PLAT, E2F1, CRYBB2, SPP1, HCN4, CALR, LGALS7, FAM20A, LAMA5, CHAF1A, DAZ2, SGO1, RPE65, RYR3, ABCC3, MBNL1, PHYH, PDGFRB,
BICC1, MRAP, GATA3, GOLPH3, SEBOX, CXCR1, TOB1, ITGB4, CEBPD, IL1RN, PDS5B, FAXDC2, NDC1, TRAC, SEMA3A, FLRT3, PCP4, C5AR1, NR2F2, TTN, FLG2, AKAP1, ELAVL1, FGF9, OCLN,
PTPA, EYA2, INSL3, RFC5, MEF2C, TXNRD2, FASLG, SIL1, FMN1, LAMB2, PLD6, TBC1D19, ANKIB1, CDS1, LCAT, SCN9A, RPGRIP1L, SCGB1A1, BLTP1, STAT1, SELP, FBXL20, FBN3, IKZF1, ALDH4A1,
GHSR, DGCR2, COPG2, RAB11FIP4, ATP2B4, DCLRE1C, IL3, PTGR1, MAPK3, CCM2, DNAJA1, POU3F4, HCN2, ONECUT1, WASF1, CD7, IFT81, C1D, SDCCAG8, UXT, GIP, UGT1A3, RNF168, PSTPIP1, CASP9,
EPOR, TAT, DES, EGR1, HMX1, COL6A3, ADCY10, KLF4, RBP3, A1BG, GATD3, ATP5F1A, UBR2, TRPC1, TMPRSS15, WNK3, HPD, GAP43, SIAH1, CDT1, LGALS4, MMD, ACTR2, KCNE4, MBL2,
VPS16, TCF7, MPI, NKX2-1, TBX22, VCX, UBE2H, NDUFA5, TAMALIN, AP3M2, NT5M, RPL3L, PON1, DNAJC4, FEZ2, DNAAF19, RASD1, AICDA, ROR2, RPS14, HLA-B, WHAMM, DNAJC6, NSD3, HMOX2,
XYLT2, RBM4, HSPD1, TRAM2, CBX5, RBBP5, COPRS, TPTE, SGK3, HEXA, MAPK1, CIB1, GALNT9, FABP9, TAP1, DBH, USF1, ABCC4, CLNK, MORC3, CHIT1, PAEP, SUFU, TERF1, TRDN,
CLDN1, ADCY9, FGF3, MIRLET7C, SMC5, KCNQ4, RTL9, CDSN, CCL17, FREM2, CFB, BLVRB, PPP1R12A, MGAT4C, BCL2L1, ATP5MG, ZNF215, TWNK, ASL, TERT, SERPINA6, MINPP1, SEC24B, DDX11L8, DDX11,
PYGB, LEMD3, GAMT, UGT1A10, CAPN3, BEX5, ARL13A, CDCA5, CSRNP3, TSPAN32, PURG, DNAH7, SETD6, SAP30L, CFAP97, CTDSPL2, SEPTIN9, CD6, UBA1, WDFY2, TCF4, MIB1, TAC1, PRDX2, CLDN7,
HDAC6, TGM2, VCX2, DCN, PDHA1, AP2B1, PYGL, UGT1A5, PEX5, PNP, ETFA, HGSNAT, TPP1, FREM1, LTBP2, COL9A2, AHDC1, GAS1, MKRN1, RND1, ZNF143, DLL1, PHB2, KCNB2, BLOC1S1,
MS4A2, HAVCR1, CA4, DPCD, KCNV2, FOXA2, WASL, P4HB, PRRC2A, HIP1, CPOX, OPLAH, MET, USP25, KLK6, MMP3, CBL, DDX21, QKI, CCDC91, ZNF74, WNT7A, BLOC1S4, CCNB1, CPAP,
PRKAG2, H2AC20, AK7, ALDOB, RAD54L2, ASPM, H2AC18, H2AC19, NEDD4, SYPL1, TXNDC2, NAALADL2, RNF7, KCNH6, PML, PANK1, SPINK9, POT1, YY1, HSD11B2, CBX3, DCLK3, AMBP, LAD1, ASTE1,
GRIA2, VDAC1, LEFTY2, CD59, APCS, RABGGTA, NOTCH4, PSTPIP2, ATXN7, AMPH, MPZL1, OTX2, BGN, AUH, SLC7A7, KL, CDIPT, GLDC, CAMK2G, HMOX1, PDE5A, ZNF79, NRG1, CUL5, ACO2,
FYB1, HSPBP1, CLCN1, IRS2, NHLRC1, TUBA1A, G6PC3, CTTN, SERPINA4, IQCB1, BCL10, RCE1, CTDP1, HMGCR, COL10A1, CNBP, ATIC, ATP2A2, BCR, BIRC3, FOXC2, MYO15A, ITGB8, LRMDA, ETV3,
ZNF830, DRC7, YBEY, ABCA17P, NUP93, MAN2B1, UGCG, CC2D2B, ZNF25, ATRIP, GPR132, CA7, HNRNPA2B1, ZNF496, CFAP57, ATMIN, DGCR6, HSD17B3, CDC7, DPT, SNX1, ITGA4, PEX2, EIF4H, KCNA10,
GJB1, HTN3, SMARCA5, ASMTL, CPA1, TNKS2, TCTN3, KRT12, CA12, ARF1, ACSL4, NUFIP2, VPS29, GDI1, PDGFB, SGCG, GJC1, CCP110, HSD17B6, NPPA, LY96, CHRNA7, ITPK1, CASK, VIM,
PIPOX, EIF2S1, SCLT1, HLA-DQB3, MNT, PDE6B, HLA-DRB1, UGT1A8, TIAM1, E2F4, PTHLH, FOXO1, PRMT5, IFT20, LAMA2, EDN1, PHEX, IVD, CRH, CXCL2, SFTPA1, ACAN, NR2E3, DNAH1, TSPYL1,
DCAF7, TLK2, UGT1A4, HMGCL, ZNF2, RAB26, BMP10, BUB1B, XPO1, ATXN3, OTOP2, NOTCH3, GPC4, MYOD1, KRT72, PGR, PPIG, RALGDS, LTBP3, RHOQ, SI, PRDX5, CPA6, NICOL1, RBM8A,
SOX6, MAOA, GEN1, VCY, TGFB2, VCY1B, VPS33B, MRPL49, SYTL2, KRTAP9-3, DGUOK, TCHP, LPO, TCF7L2, PTS, YAP1, RNASEH2B, COX7A2L, ISLR, MYPOP, PDZD8, NXPH3, OR51B6, OR51B2, HNRNPC,
ATP6V0A1, RABEP1, SLC36A1, TUB, ATG4C, ACTC1, PREPL, ATP5PF, CYP1A2, GRAP2, EZH2, MIR1273D, USB1, U2AF1, APCDD1, ABCG1, MXD4, ORAI1, INTU, ATXN10, CCBE1, RAB3GAP1, FUT4, HOXC8, SOD1,
FAM20C, PGM1, LINC03124, SLC6A14, GAB1, PLOD1, SLC30A1, SEMA3F, CYP1A1, FGF17, MARK2, TSPO, ALLC, DNALI1, HSD3B2, TFPI, KCNK5, TRPC3, BSND, NR3C2, FGFRL1, DNAJA2, HPGD, UGT1A7, ATF4,
XPNPEP1, SEM1, RGS7, MGAT1, COL7A1, FBP1, ALG10, EPS15, KIF12, CDY1B, PROX1, LPIN2, TFE3, HTR2C, OTUD4, HLA-DQB1, LHX3, OTOP3, VPS9D1, DDX59, SH3GL2, GPIHBP1, CNTN3, BTNL2, SERPINA7,
SERPINE1, PRDM15, MN1, PHF12, VASP, COMMD1, TFAM, ADRA1D, TUBGCP5, IFT43, ZFP36L1, IFT172, DNAL1, PAPPA2, FKBP8, SUPT5H, STAT6, TCN2, CHML, ESR2, DDIT4, PYGO2, PRKG1, RRP8, NIF3L1,
ATP5MF, PGBD5, C2orf80, DET1, SLC25A2, SELL, PEG10, CUX1, IDH1, NBEA, SLX4, LINC01587, ATP6V1B1, COG2, CALU, MGAT5, HIF1A, CKAP2, FJX1, TYMS, CRKL, RFC3, SYN1, MCM4, RAB40AL,
TRPM7, SPO11, YWHAE, HDAC4, NEFH, CNDP2, CRK, H3C3, H3C1, H3C6, H3C10, PFN1, DCLK2, CTNNA1, GNAT3, TRPV5, TDG, SUCLG2, OTUD4P1, ENPEP, RRM1, SLC6A4, TRAPPC3, HNRNPDL, ADCY6,
FUT2, AVEN, RBM11, CXCL12, ADGRG1, REG1A, OGT, RFX6, NELFCD, PALLD, RFC1, BUD23, TERF2, RAB5A, ZIC1, TMSB4X, ITPR3, SH3BP5, PFN2, FSCN1, KRT4, PER1, RAB23, PVALB, NOVA1,
CFI, MBP, NPY, SRSF2, TRIO, NR2C2, CCT8, CD47, CA5B, MAD2L2, GZMH, LPA, VCL, HOMER1, AMFR, ZMYND10, SMOC1, PNKP, REXO4, RINT1, HCST, HCCS, MFSD6L, CD37, CFAP161,
REPS1, DEPDC4, ARFGEF2, SEMA7A, TNS4, MRPL58, SAA2, GPD1L, APEH, HLA-DQA1, PHYHIP, CBR3, SQSTM1, SLC7A11, AKT1S1, EPCAM, NLRP3, SIN3A, MMP1, CRYAB, TGFB3, GP2, PACS2, AK6, RANBP1,
OPA3, CDY1, OR52A4P, HLA-DQA2, SNX27, EXOC3, IFT22, EIF4E, PLA2G5, VKORC1, RSU1, HERC1, HMGB1, SEC24D, ZNF436, KCNA6, RPS19, VPS72, SNORA29, ABCC9, DPYD, BLTP3B, STK4, DNAJB1, ELAVL2,
ALDH18A1, TWIST1, ZIC4, ZNF629, SPECC1, ZNF569, ZNF763, ZNF501, CILK1, CHST3, MMP8, CDC45, LHX9, WASF2, RFC4, MMP25, FHIT, EMX1, TOLLIP, SAMD9, PRDX6, CEP131, TIMP3, SGCD, MGMT,
IAPP, GMDS, STOML3, KANSL1, PPP1R11, DEFB4A, FXYD2, PI4K2A, CEMIP2, CSF1R, UGT1A9, FLT3, FAAP24, FUNDC2, VPS37D, FTSJ1, CORO7, ZNF597, OR4Q3, TBC1D32, EGR2, DSC1, RAB32, MCHR1, LINC00207,
PTGER4, SLC20A2, KHDRBS3, PNPLA2, SET, F13B, FLT1, GPR143, RPL6, EEF1A1P6, PSMD9, AHSG, SNAP23, TAB3, BCL6, SOSTDC1, BPIFA1, GDF9, JSRP1, CLK3, RIMS4, AGO1, STX1A, CFDP1, NUDCD3,
AGA, BCL2L11, RAB11B, NSF, NRP2, TMC4, IPO11, ZFPM2, ZNF44, M6PR, SH3PXD2B, TULP4, GTF2E1, SLC17A5, ETV6, CA1, RNF135, ITM2B, DEK, SMCP, NLRP7, RPGRIP1, PQBP1, ZNF469, ARID1B,
SMARCE1, CCNH, COL5A2, LRPAP1, LGR4, XPNPEP3, RIT1, GZMK, LGALS13, XRCC5, AMHR2, CRB1, LTBP1, IFT122, OSGEPL1, ANKAR, WDR75, AKAP19, MFSD6, ASNSD1, NEMP2, PRDM5, MYEF2, TNXB, ITGB6,
FRRS1L, RAD54L, RASA2, MBTPS2, TFAP2A, GOLGA4, REST, SERPINB10, SNRPE, USF2, TGM3, TNXA, ACTN4, HOXA2, PRDM9, RAD17, CSPP1, FAM193A, NFATC4, B4GALT7, KRT40, ARID1A, ZNF141, TRAF3, NRTN,
MED20, RNASEH2C, FMO2, SOX8, GOLGA6L2, CPLX3, RAB1B, ARHGDIG, CARD16, CEP70, DIRC1, RAB27B, KDM5C, ZBTB14, MSL3, SALL2, PDE7B, GABRG1, ZKSCAN1, KIF27, ADD1, BAIAP3, DACH1, WWTR1, HCRT,
NLGN4X, GNMT, DVL1, ATN1, CHST14, SOS2, ZRANB3, POLD1, SOX14, STK11IP, TMC3, VPS11, SRSF6, NLRP2, B3GALT2, RPS3, ZNF23, GNPTAB, MSH4, SLBP, CAPRIN1, PCSK5, HIBCH, TTL, STAM,
PPP1R7, DIAPH2, PRPF19, IGFALS, PLK4, TBP, GMPPA, KRTAP11-1, NPY2R, HTR5A, PM20D1, TEKT2, NME7, PSMB8, GUCY2D, SNU13, SMG1, FOXD3, LHX4, GOLGA8G, GOLGA8F, GOLGA8EP, DCTN5, RPN2, F13A1,
ZIC2, AGK, APRG1, TGM5, ZDHHC17, PPARGC1A, NOP14, MPP3, RGS4, SPATA7, KCNK9, NLGN3, NINL, MAGEH1, MLST8, CSRP3, PLEKHG5, KPNA2, FZD4, MAP3K11, RPS15A, ZNF41, COL8A2, RAB33A, ARID3B,
SLC34A1, FBLN1, ACD, NCR2, EML2, SLC7A4, DPM2, UTY, PEX6, CHM, XK, IFT46, CPLX1, MYO9A, PLRG1, SEC61A1, THRSP, HGS, PAWR, B9D1, RBMS1, GHRHR, PALD1, DHX9, NIN,
CITED2, CDON, PRRG4, SLC52A1, SUV39H1, CYFIP2, CHRD, FCGR1BP, RXRA, BEGAIN, CLIC2, SLCO1C1, CEP76, ZRANB1, IFT57, SLC6A6, VPS39, SCARF2, EFNB2, SLC7A3, C2CD3, HOXC13, FTHL17, PLOD2, UCHL5,
MFAP5, STRIP1, STRIP2, CDC42BPG, NCK2, AMER1, SERPINA5, KAT6B, PPP2R3B, CGGBP1, CASP6, GRIN2B, SAP18, TFEC, CTXN2, DRD5, MSL2, LAMA1, NOP2, UBQLN1, HIPK3, KERA, ARL3, ALOX15B, ODAD3,
STRADA, ARID4B, EPM2AIP1, UBE2B, NAB1, MTCP1, WNT3A, ACTN2, POC1B, CACNA2D1, VSTM2B, DLX5, MYL3, SLC16A10, SIX3, ORMDL1, ENGASE, INPP1, IL3RA, IFT52, ANKS3, HDLBP, ADAMTS20, DYNC2I2, SLC27A4,
EFEMP2, TMEM70, DYNLT4, SP7, RANBP9, CST1, SYVN1, RAB2B, RPS6KA5, LARS1, CTBP1, GLYATL1, ZNF711, DACH2, PEX1, TNNT1, SLC15A4, PCDH20, TRAPPC10, CASD1, FDXR, PENK, TACSTD2, DOCK8, STRA8,
ZYX, MLXIPL, CHRFAM7A, MAP4K2, KCNN3, REV3L, ABCB4, TNIP2, WIPF3, NR2E1, OTOP1, LUC7L, PNPT1, SERINC1, DTNBP1, SERPINB11, ALDOA, CDK5, PLCZ1, GULP1, C1orf167, CSF2RA, SLN, CCNB2, MFAP2,
HRC, DEFB106A, RASIP1, EBP, TRIP10, SYNJ2, EPB41L3, ASTN2, SLC25A4, TBC1D24, ADAMTS4, SERPINB2, H3C2, H3C7, H3C8, H3C4, H3C12, H3C11, UBE2N, UPP2, SEMA3C, LETMD1, LHB, SEPTIN5, GNAI2,
SFTPA2, HAPSTR1, IL11RA, EML1, PRKAR1B, ARF4, GLIS3, ABT1, PKP2, HIRIP3, SVIP, PFN4, NBEAL2, INPPL1, FGF14, HSH2D, CDK2AP2, SUGCT, CALN1, RNMT, ALDH8A1, PLA2G2C, SAR1A, PCDH19, SERPIND1,
BAIAP2L1, MPG, NCKAP1L, KCNK3, JAM3, POU4F3, PURA, RAP2B, CACNB2, PLAAT3, ABHD11, FGFR4, HAP1, PTTG1IP, NUDT2, POU1F1, TFEB, PDE10A, HSD17B10, NHERF4, SLC22A23, PITX1, CRMP1, HSF1, MYH7B,
ITPR1, ASZ1, SLC4A2, UNC13B, ARHGEF4, BTAF1, INPP5K, SYNPO, PPP2CB, PLXNC1, ARHGEF6, SERINC2, KIF7, VCAN, GLIS1, INPP5D, MID1, IL9R, MFN2, MRPS22, SLC26A8, GRIA3, ATP1A2, KYAT1, WDR43,
GABRD, TEF, HOXB4, SIRT2, ALX3, ARF3, ADAMTS2, MED15, CTRB1, CALD1, PIK3R4, SLC7A8, GOLGA5, STRA6, FGF13, ALX1, CUX2, CSPG5, SMAD6, ASXL1, EPS15L1, SERPINB5, LIN7C, EMX2, PDXP,
NPLOC4, PRAC1, LPCAT3, NAA60, RCOR1, ARL11, JPH3, EHMT1, TMC2, WLS, UBL4A, NEK4, FZD6, SCG5, FKBP15, SOX11, GP1BA, KCNH1, DRD2, TARP, ATCAY, ARMCX2, UCP1, TDRD3, RD3
